Organism: Sus scrofa
Source: Gene Ontology annotations
Aspect: biological process
Evidence codes: IEA electronic annotation; ISS sequence or structural similarity

Genes annotated directly (1):
- NNMT: involved in, IEA; ISS

GO term: nicotinamide metabolic process
The chemical reactions and pathways involving nicotinamide, pyridine-3-carboxamide, the amide of nicotinic acid. It is a member of the B complex of vitamins and occurs widely in living organisms.
Identifier: GO:0006769
Synonyms: nicotinamide metabolism
Parent terms: is a alkaloid metabolic process; is a pyridine-containing compound metabolic process
